Transcription factor: FLI1 (Fli-1 proto-oncogene, ETS transcription factor)
Species: Homo sapiens
Database: ChEA3 tissue library, circulatory
Content: genes co-expressed with the factor in samples of this tissue

Co-expressed genes (300):
PBX2, MYRIP, WWTR1, HIP1, LDB2, SOX13, ALDH1A2, EMCN, ELK3, AIF1L, FAM78A, EPAS1, CYYR1, RFK, TSPAN18, PIK3C2B, PRICKLE1, NHSL2, NR2F2, CALCRL, MEX3A, PRCP, TLE3, LPCAT2, ADAMTS18,
CPNE5, EFCC1, EIF4BP7, TMC7, GATA3, SHE, KCTD12, UBE2R2, JAG2, C17orf58, CCDC88C, TIE1, JCAD, SOX4, HNRNPA1P12, MANSC1, EEF1A1P12, CRACDL, RGS12, EEF1A1P9, MTMR10, CEP68, MAML3, NPR1, WWC3,
ITGA10, RP11-219G10.1, CMIP, RPL36A-HNRNPH2, CTTNBP2NL, EEF1A1P29, MID2, RP11-296A18.5, GRIK5, ADCY4, TRAF7, F11R, EIF3CL, EEF1A1P13, USP51, EEF1A1P19, GPR146, RPL5P9, REC8, NYNRIN, EEF1A1P38, EIF4BP2, HOMER3, RPS4XP22, HOXA11,
CAVIN2, HOXA9, ERG, HOXA10, SELENON, BFSP1, BRD3, TRIM5, ZBED3, EEF1A1P33, VGLL4, MAPRE2, RPL5P18, MIMS3P, KIF26A, EEF1A1P22, RDX, ADAMTS7P1, RPL5P30, RPL5P27, WDR45BP1, RPL7P26, MTCO1P2, ANP32A, RP11-144C15.2,
CLEC14A, WSCD1, THSD1, RPL5P5, BCAM, RP11-553P9.1, FGD5, KLHL13, KLHL4, PURG, AQP5, RP11-183G22.1, HOXA5, DAB2IP, ZNF521, EEF1A1P24, RALGAPA2, NOS3, TSPAN5, ALDH3A1, NXN, HOXD8, MYO5C, RPL12P15, GIPC2,
HOXD4, MAP3K11, OSBP2, ARAP3, CCM2L, ARRB1, HNRNPA1P34, NRP2, FTH1P7, BLMH, CPLX1, DEGS2, MARCKSL1, ST8SIA6, EEF1A1P4, EEF1A1P25, SLC6A6, GS1-184P14.2, DACH1, IRF6, RPL5P29, RPS6KA2, HNRNPA1P61, EPHB4, PECAM1,
RP11-104D3.2, DMTN, LAP3P2, MTUS1, RPS2P35, BMF, RHOJ, HNRNPA1P56, SKAP2, LATS2, MTND6P22, PMCH, JPH4, RP11-342F17.1, RPL23AP63, RPS15AP5, EEF1GP3, PROCR, FIGNL2, EEF1A1P28, RPL13P12, BDH2P1, INKA1, SNX19P3, TAMALIN,
ZNF467, AC000089.3, FBXL7, ZCCHC3, EIF4A1P10, SLC5A10, RNASE1, RP5-1057J7.1, RP11-10D7.5, RP11-771F20.1, B4GALT5, TPT1P12, RP11-432F4.2, RP4-738P11.3, CCNJ, PCDH17, GDPD5, EFNB2, DCAF12L1, RP4-595K12.1, SNX19P2, EIF3LP3, TPT1P11, EXOC6, BMP6,
HHEX, NAP1L4P3, TSPAN11, RPS2P48, HOXA10-HOXA9, PPP1R14BP2, UBN1, RP11-9L18.2, INO80B-WBP1, HLA-K, HNRNPA1P52, RPL21P4, NRROS, TAOK2, RP11-568J23.1, FTH1P16, RAB15, RPL3P7, RP11-159H3.1, RPL7P59, RP11-112J1.1, RPL10P1, NINL, SOX18, RP11-685B14.1,
PDLIM1, MMRN2, AL135787.1, TKT, EEF1GP8, DHH, ST3GAL2, TCN2, PALMD, HNRNPA1P21, CNN2P4, SNCA, TMSB4Y, USP48, ZNF608, CTD-2576F9.1, HNRNPCP3, SEMA6C, ZNF496, ITGB4, GIPC3, NUDT16, SHROOM2, RPL29P12, BTF3P13,
MTA1, CTD-2013N17.1, RP11-680G24.4, MDK, AC016894.1, STOM, RPL29P7, SLC67A1-AS, PLCG1, ZNF711, RPL7AP34, RP11-476B13.2, RPL7P11, PPM1D, ACE, RPL7P36, PPIAP15, CIMAP3, PPM1F, ACTG1P15, NFATC1, GMPR, BEND7, CDH24, MKNK2,
GOLGA7B, LDLRAD3, FAM124B, ARVCF, CTBP2, HOXA7, RPSAP29, WASF2, ORAI2, SLCO2A1, AP000281.1, RP11-24H1.1, RPL19P20, GIMAP1, DOCK6, USP44, KMT5AP1, SPTLC2, RP11-439L8.2, SERPINH1P1, DYRK1B, VWFP1, HLA-E, TMCC3, LTA4H
